Organism: Homo sapiens
Source: CellMarker 2.0
Tissue: Brain
Condition: Glioblastoma

Marker genes (8):
- CD44 (CD44 molecule (IN blood group)): experiment (PMID 33931443)
- CHI3L1 (chitinase 3 like 1): experiment (PMID 33931443)
- COL1A1 (collagen type I alpha 1 chain): experiment (PMID 30946477)
- COL1A2 (collagen type I alpha 2 chain): experiment (PMID 30946477)
- DAB2 (DAB adaptor protein 2): experiment (PMID 30946477)
- S100A1 (S100 calcium binding protein A1): reported as S100A; experiment (PMID 30946477)
- TGFB1 (transforming growth factor beta 1): experiment (PMID 30946477)
- THBS1 (thrombospondin 1): experiment (PMID 30946477)

Cell type: Mesenchymal glioblastoma cell, Brain, Glioblastoma
Papers: The landscape of the mesenchymal signature in brain tumours. Brain : a journal of neurology 2019 (PMID 30946477) | Topography of transcriptionally active chromatin in glioblastoma. Science advances 2021 (PMID 33931443)
